mitochondrial complex III deficiency nuclear type 6
Xenopus tropicalis, Alliance of Genome Resources disease annotations

A mitochondrial complex III deficiency characterized by onset in early childhood of episodic acute lactic acidosis, ketoacidosis, and insulin-responsive hyperglycemia, usually associated with infection and that has material basis in homozygous mutation in the CYC1 gene on chromosome 8q24.

Identifier: DOID:0080115
Synonyms: CYC1-RELATED CONDITION; MC3DN6
Parent terms: is a mitochondrial complex III deficiency
Evidence codes: IEA electronic annotation

Associated genes (1):
- cyc1 (cytochrome c-1): implicated via orthology, IEA based on CYC1 (Hsa)
